Wasting
Homo sapiens, DisGeNET, all sources

UMLS: C0235394
Class: Disease or Syndrome

Score below 0.1, mostly text-mined (15):
EEF1A2 EEF1A1 EGF NFATC2 ENPP1 MAP2K7 RAG2 TNF UCP3 FGF23 CLDN16 NAAA ANO1 DOCK11 COPD
